Organism: Homo sapiens
Source: Harmonizome dataset GeneRIF Biological Term Annotations
Set type: biological term
Association: gene-biological term associations from literature-supported statements describing functions of genes
Measurement: association by literature curation

Genes (13):
CYP19A1, CRHR2, IGF1, HSD17B2, ESR1, SRD5A1, ADIPOQ, CYP17A1, AKR1C3, TERT, SHBG, CYB5A, HSD3B2

Gene list: androstenedione
The chemical reactions and pathways resulting in the formation of androst-4-ene-3,17-dione. (Gene Ontology, GO_1903449)
